# Severe Dementia

Organism: Homo sapiens
Source: Harmonizome dataset DisGeNET Gene-Disease Associations
Set type: disease
Association: gene-disease associations curated from genetic association studies
Measurement: genetic association by data aggregation from genome-wide association and other genetic association studies

Genes (17):
ACHE ALDH2 APOE BCHE CASP1 COL17A1 IL1A IL1RN JPH3 KLK6 MTR NFATC2 NFATC4 RAP1GDS1 RAPGEF5 SERPINC1 SERPINI1

Link: https://www.disgenet.org/browser/0/1/0/C3494652
